Therapeutic Target Database, successful target

Drugs by highest clinical status
Approved: Lanadelumab (modulator); Berotralstat; Ecallantide (inhibitor)
Phase 2: KVD001 (inhibitor); KVD824; THR-149
Investigative: ZK-810388 (inhibitor); ZK-814048 (inhibitor); (3-nitro-1H-pyrazol-1-yl)(phenyl)methanone (inhibitor); (4-bromo-1H-pyrazol-1-yl)(p-tolyl)methanone (inhibitor); (3-nitro-1H-pyrazol-1-yl)(p-tolyl)methanone (inhibitor); 1-benzoyl-N-phenyl-1H-pyrazole-3-carboxamide (inhibitor); D-Pro-Phe-Arg chloromethyl ketone (inhibitor); (3,4-dichlorophenyl)(1H-pyrazol-1-yl)methanone (inhibitor)

Function: It activates, in a reciprocal reaction, factor XII after its binding to a negatively charged surface. It also releases bradykinin from HMW kininogen and may also play a role in the renin-angiotensin system by converting prorenin into renin. The enzyme cleaves Lys-Arg and Arg-Ser bonds.
EC number: EC 3.4.21.34
Class: Peptidase
Synonyms: Plasma prekallikrein; Plasma kallikrein light chain; Plasma kallikrein heavy chain; PKK; Kininogenin; KLK3; Fletcher factor
Gene: KLKB1
Target: Plasma kallikrein (KLKB1)
